metanephric distal tubule development
Canis lupus familiaris, Gene Ontology annotations

The process whose specific outcome is the progression of the metanephric distal tubule over time, from its formation to the mature structure. The metanephric distal tubule is a metanephric nephron tubule that begins at the metanephric macula densa and extends to the metanephric connecting tubule.

Identifier: GO:0072235
Parent terms: is a distal tubule development; is a metanephric nephron tubule development
Child terms with annotated genes: metanephric distal convoluted tubule development (3); metanephric thick ascending limb development (1)
Aspect: biological process
Evidence codes: IEA electronic annotation

Genes annotated directly (1):
- PKD2 (polycystin 2, transient receptor potential cation channel): involved in, IEA

Further genes annotated to more specific terms (3):
- POU3F3 (POU class 3 homeobox 3)
- PAX8 (paired box 8)
- CALB1 (calbindin 1)
